Organism: Saccharomyces cerevisiae S288C
Source: Gene Ontology annotations
Aspect: biological process
Evidence codes: IEA electronic annotation

Genes annotated directly: involved in, IEA (4):
GAP1, AGP1, GNP1, PUT4

GO term: proline transmembrane transport
The directed movement of proline, pyrrolidine-2-carboxylic acid, across a membrane by means of some agent such as a transporter or pore.
Identifier: GO:0035524
Synonyms: proline membrane transport
Parent terms: is a amino acid transmembrane transport; is a nitrogen compound transport; is a carboxylic acid transmembrane transport
